# multidimensional

Organism: Homo sapiens
Source: Harmonizome dataset GeneRIF Biological Term Annotations
Set type: biological term
Association: gene-biological term associations from literature-supported statements describing functions of genes
Measurement: association by literature curation

Genes (22):
PTK6, MID1, SERPINE1, ZFP36, S100A1, NUDT1, MUC16, UBTF, BCKDK, KSR1, PDCD5, APP, KMT2A, MST1R, LAMTOR2, RTN1, KCNMA1, OGG1, HMGB1, SH3GL2, DISC1, SNCA
